GO term: Ski complex
Species: Homo sapiens
Database: Gene Ontology annotations
Description: A protein complex that regulates RNA degradation by the exosome complex. In Saccharomyces the complex has a heterotetrameric stoichiometry consisting of one copy each of Ski2p and Ski3 and two copies of Ski8p.
Identifier: GO:0055087
Parent terms: is a protein-containing complex; part of cytoplasm
Aspect: cellular component
Evidence codes: IBA biological aspect of ancestor; IDA direct assay; IEA electronic annotation; IPI physical interaction

Genes annotated directly (3):
- SKIC2 (SKI2 subunit of superkiller complex): part of, IDA PMID:16024656; IPI PMID:16024656; IDA PMID:32006463; IDA PMID:35120588; 1 more
- SKIC3 (SKI3 subunit of superkiller complex): part of, IDA PMID:16024656; IPI PMID:16024656; IDA PMID:32006463; IDA PMID:35120588; 2 more
- SKIC8 (SKI8 subunit of superkiller complex): part of, IDA PMID:16024656; IPI PMID:16024656; IDA PMID:32006463; IDA PMID:35120588
